Gene set: 18927307-table2
Species: Homo sapiens
Database: Harmonizome dataset GeneSigDB Published Gene Signatures
Study: PMID:18927307
Link: http://genesigdb.org/genesigdb/signaturedetail.jsp?signatureId=18927307-table2
Set type: PubMedID
Association: gene-PubMedID associations by PubMedID of publication reporting gene signature
Measurement: association by data aggregation

Genes (14):
- SNRPA1 (small nuclear ribonucleoprotein polypeptide A')
- KANSL1 (KAT8 regulatory NSL complex subunit 1)
- REPS1 (RALBP1 associated Eps domain containing 1)
- CTBP2 (C-terminal binding protein 2)
- CLTC (clathrin heavy chain)
- MCCC2 (methylcrotonyl-CoA carboxylase subunit 2)
- ARF1 (ARF GTPase 1)
- TPMT (thiopurine S-methyltransferase)
- DLG1 (discs large MAGUK scaffold protein 1)
- PPP3CA (protein phosphatase 3 catalytic subunit alpha)
- NCOR1 (nuclear receptor corepressor 1)
- SP1 (Sp1 transcription factor)
- STK4 (serine/threonine kinase 4)
- MALAT1 (metastasis associated lung adenocarcinoma transcript 1)
